Organism: Gallus gallus
Source: Gene Ontology annotations
Aspect: molecular function
Evidence codes: IDA direct assay; IEA electronic annotation; ISS sequence or structural similarity

Genes annotated directly (6):
- LPL (lipoprotein lipase): enables, ISS; IEA
- AGRN (agrin): enables, IDA PMID:17649979
- PTPRS (protein tyrosine phosphatase, receptor type S): enables, IDA PMID:11865065
- CHRD (chordin): enables, IEA
- FBLN7 (fibulin 7): enables, IEA
- PTPRC (protein tyrosine phosphatase, receptor type C): enables, IEA

GO term: heparan sulfate proteoglycan binding
Binding to a heparan sulfate proteoglycan, any proteoglycan containing heparan sulfate as the glycosaminoglycan carbohydrate unit.
Identifier: GO:0043395
Parent terms: is a proteoglycan binding
